# polysaccharide biosynthetic process

Organism: Gallus gallus
Source: Gene Ontology annotations
Aspect: biological process
Evidence codes: IBA biological aspect of ancestor; IEA electronic annotation; ISS sequence or structural similarity

The chemical reactions and pathways resulting in the formation of a polysaccharide, a polymer of many (typically more than 10) monosaccharide residues linked glycosidically.

Genes annotated directly (3):
- HAS2 (hyaluronan synthase 2): involved in, IBA; IEA; ISS
- HAS3 (hyaluronan synthase 3): involved in, IBA; IEA; ISS
- EXT1 (exostosin glycosyltransferase 1): involved in, IEA

Further genes annotated to more specific terms (11):
GYS2, GBE1, AGL, GYG2, EPM2A, GYG1, PPP1R3C, UGP2, GINS4, NHLRC1, NR1D1

Identifier: GO:0000271
Synonyms: glycan biosynthesis; glycan biosynthetic process; polysaccharide anabolism; polysaccharide biosynthesis; polysaccharide formation; polysaccharide synthesis
Parent terms: is a polysaccharide metabolic process; is a macromolecule biosynthetic process; is a carbohydrate biosynthetic process
Child terms with annotated genes: glucan biosynthetic process (11)
